Factor: Hr38 (Hormone receptor-like in 38)
Species: Drosophila melanogaster
Database: GTRD 18.06
Method: at least one ChIP-seq meta-cluster of the factor in the promoter, -1000 to +100 bp from the transcription start site

Bound genes (16):
CG13501, CG14100, CG8079, CHMP2B, Chro, eIF2Bbeta, Gprk2, GstE13, Hexo2, lncRNA:CR44810, MFS10, mRpL41, PNPase, Ssl1, Tcs5, Ugalt
